# Yaba-like disease virus 123R protein (gene: 123R)

Organism: Homo sapiens
Source: Enrichr library Virus-Host PPI P-HIPSTer 2020
Set type: human proteins that interact, or are predicted to interact, with a virus or viral protein
Resource: http://phipster.org/

Genes (156):
A8MT79, ACAN, APP, ASGR1, ASGR2, B2M, BAG3, BCAN, BRCA1, CCL1, CCL15, CCL25, CCL28, CCL3L1, CCL4L1, CD1C, CD207, CD209, CD248, CD302, CD69, CD72, CD8A, CD93, CDH1,
CHODL, CLEC10A, CLEC11A, CLEC12A, CLEC12B, CLEC14A, CLEC17A, CLEC18A, CLEC18C, CLEC1A, CLEC1B, CLEC2A, CLEC2B, CLEC2D, CLEC2L, CLEC3A, CLEC3B, CLEC4A, CLEC4C, CLEC4D, CLEC4E, CLEC4F, CLEC4G, CLEC4M, CLEC5A,
CLEC6A, CLEC7A, CLEC9A, COLEC10, COLEC11, COLEC12, CSNK2A1, CXCL3, CXCL5, CXCL6, CXCL9, DGCR2, DSG3, EGFR, ELOF1, ENO1, FCER2, FN1, GRB2, HFE, HLA-A, HLA-B, HLA-C, HLA-DMA, HLA-DQA2,
HLA-DRA, HLA-DRB1, HLA-DRB3, HLA-E, HLA-F, HLA-G, HLA-H, HSPA5, ICOSLG, ITGA10, KIR3DS1, KLRB1, KLRC1, KLRC2, KLRC3, KLRD1, KLRF1, KLRF2, KLRG1, KLRG2, KLRK1, LILRB1, LILRB2, LY75, MATN1,
MATN3, MBL2, MICA, MICB, MR1, MRC1, MRC2, NCAN, OLR1, PABPC1, PFAS, PKD1, PKD1L2, PKD1L3, PLA2R1, PLEKHA3, PRG2, PRG3, PRKAA1, PSMD1, PSMD4, RAET1E, RAET1G, RAET1L, REG1A,
REG1B, REG3A, REG3G, REG4, SELL, SFN, SFTPA1, SFTPA2, SFTPD, SRC, STAT1, STAT3, TAPBPL, TARS1, THBD, TNF, TNR, TRGV3, ULBP1, ULBP2, ULBP3, VCAM1, VCAN, VWF, XCL2,
YWHAB, YWHAE, YWHAG, YWHAH, YWHAQ, YWHAZ
